Organism: Drosophila melanogaster
Source: FlyEnrichr library GO Biological Process 2018
Set type: genes annotated to a Gene Ontology biological process

Genes (30):
- Nrg (Neuroglian)
- CadN (Cadherin-N)
- DCTN1-p150 (Dynactin 1, p150 subunit)
- heca (headcase)
- Mbs (Myosin binding subunit)
- Strip (Striatin interacting protein)
- Lar (Leukocyte-antigen-related-like)
- trio (trio)
- Frl (Formin-like)
- Wnt2 (Wnt oncogene analog 2)
- tai (taiman)
- Liprin-alpha (Liprin-alpha)
- Rac1 (Rac1)
- rut (rutabaga)
- hep (hemipterous)
- Ank2 (Ankyrin 2)
- spri (sprint)
- dsh (dishevelled)
- fz (frizzled)
- fz2 (frizzled 2)
- mle (maleless)
- Wnt5 (Wnt oncogene analog 5)
- Rab5 (Rab5)
- dnc (dunce)
- CG13531 (uncharacterized protein)
- Sh (Shaker)
- bsk (basket)
- Cdc42 (Cell division cycle 42)
- DAAM (Dishevelled Associated Activator of Morphogenesis)
- path (pathetic)

Gene list: neuron projection extension (GO:1990138)
